Organism: Homo sapiens
Source: Enrichr library Jensen COMPARTMENTS
Set type: proteins located in a subcellular compartment
Resource: http://compartments.jensenlab.org/

Genes (21):
CLCN3 NPHP4 TMEM67 NPHP1 CEP290 B9D2 CC2D2B CEP76 OMA1 DAZ1 RPGRIP1 CC2D2A B9D1 DRC7 AHI1 MAP1B CLIP3 CDKN1B C2CD3 ZNF423 RPGRIP1L

Set: Y-shaped link
